Organism: Mus musculus
Source: MSigDB 2026.2.Mm, Mammalian Phenotype Ontology

Members (299):
A2ml1, Aasdh, Aass, Adamts2, Adamts6, Adamtsl3, Adnp2, Alad, Alkbh1, Alx1, Amer1, Amn, Ankrd48, Arhgap10, Arid5b, Arih1, Arl6, Ash1l, Atf4, Atp2c2, Atp7a, Auh, Bmp4, Bmp5, Bmp6,
Bmp7, Bmper, Bmpr1b, Bmpr2, Bpnt2, Brca2, Cacna1s, Cbfb, Cbx2, Ccn2, Ccp110, Cdkn1c, Cebpb, Cep55, Chd7, Chst11, Chuk, Col27a1, Col2a1, Cpap, Cplane1, Crebbp, Csrnp1, Cxxc5, Cyp27b1,
Dchs1, Deaf1, Dennd5b, Derl2, Dgke, Dip2c, Dll3, Dmrt2, Dnaaf4, Dppa4, Duoxa2, Dvl2, Dvl3, Dync1li1, Dyrk2, Eda, Efemp1, Efnb1, En1, Enpp1, Eya1, Fat4, Fbn2, Fbrsl1, Fer,
Fgf10, Fgf9, Fgfr1, Fgfr2, Fgfr3, Fgfrl1, Fhip1b, Fig4, Flna, Flnb, Foxc1, Foxh1, Fras1, Fst, Fstl1, Fuz, Gars1, Gdf11, Glce, Gli2, Gli3, Gls2, Gnai3, Gpc3, Gpcpd1,
Grhl2, Gsc, Gsdmc, Gsk3b, Hagh, Hapln1, Hectd2, Hmbox1, Hoxa10, Hoxa3, Hoxa4, Hoxa5, Hoxb2, Hoxb4, Hoxb5, Hoxb7, Hoxb8, Hoxb9, Hoxc4, Hoxc8, Hoxc9, Hoxd3, Hoxd8, Hps6, Hsd17b4,
Hspg2, Ids, Ifit3, Ifitm5, Ift25, Ift27, Igf2, Igf2r, Ihh, Impa1, Inpp5e, Intu, Irf6, Jade2, Jarid2, Kat2a, Kdm3b, Kif7, Klhl12, Kmt2a, Lage3, Lamp3, Lasp1, Lfng, Lmna,
Lmo4, Lmx1b, Lncpint, Lrrk1, Ltbp4, Map3k4, Mapkapk2, Mdfi, Megf8, Mfsd1, Mgrn1, Mink1, Mks1, Mllt3, Morc2a, Mosmo, Mrap, Mtf2, Mtmr11, Myf5, Myf6, Myh10, Myh8, Myo6, Myog,
Naa25, Nabp2, Nelfa, Nexmif, Npr2, Nt5c3, Nxn, Osbp, Osbpl8, P2rx4, Pah, Pan3, Pax1, Pbx1, Pcdha2, Pcdhb13, Pcgf2, Pcgf6, Pcnt, Pcsk5, Pdgfra, Pds5a, Pds5b, Pgap1, Pgbd1,
Pgbd5, Phc1, Phc2, Phex, Phf20l1, Phka1, Phospho1, Pkdcc, Plek2, Pnpt1, Postn, Ppat, Prickle1, Psen1, Psip1, Ptch1, Pthlh, Ptp4a1, Rad54l2, Rnase6, Rnf113a1, Rnf135, Rpl38, Rps7, Runx2,
Runx3, Sacs, Schip1, Scmh1, Scube3, Sema3a, Serpine1, Sgpl1, Sh3pxd2a, Sh3pxd2b, Sik3, Sirt1, Six1, Slc29a1, Slc30a2, Slc35a3, Slc36a1, Smad3, Smarcad1, Smchd1, Smpd3, Snd1, Sox11, Sox5, Sox6,
Sox9, Sp3, Sp7, Spns3, Ssbp3, Sspo, Stac3, Sulf1, Sulf2, Tab1, Tagln2, Tapt1, Tasp1, Tbx1, Tbx15, Tcf15, Tenm4, Tent5a, Tfap2a, Tgfb2, Tgfbr3, Tiparp, Tmem107, Tmem216, Tmem8b,
Tnni2, Traf4, Tram2, Trim16, Trps1, Tshz1, Tubgcp2, Tulp4, Twist1, Ubl7, Uncx, Upf3b, Vangl2, Vps25, Vps33a, Wbp11, Wdr19, Wnt7a, Ypel2, Zbtb16, Zeb1, Zfand5, Zfp521, Zfp950

Set: MP_ABNORMAL_PECTORAL_GIRDLE_BONE_MORPHOLOGY
any structural anomaly of the bones of the shoulder by which the limbs attach to the axial skeleton
Exact source: MP:0004508
